Organism: Homo sapiens
Source: Enrichr library PFOCR Pathways 2023
Set type: genes read from a pathway figure of a published paper
Resource: https://pfocr.wikipathways.org/

Genes (15):
JUN, BCL2, FOS, MTOR, STAT3, MCL1, BAX, CDC42, BAD, CCND1, IRS1, PTEN, ATF2, BRAF, MAPK1

Gene list: PMC4523312 F2
Study: PMC4523312
